Organism: Homo sapiens
Source: miEAA, GO Annotations indirect mature

microRNAs (1201):
hsa-let-7a-3p, hsa-let-7a-5p, hsa-let-7b-3p, hsa-let-7b-5p, hsa-let-7c-5p, hsa-let-7d-5p, hsa-let-7e-5p, hsa-let-7f-1-3p, hsa-let-7f-2-3p, hsa-let-7f-5p, hsa-let-7g-5p, hsa-let-7i-5p, hsa-miR-1-3p, hsa-miR-100-3p, hsa-miR-100-5p, hsa-miR-101-3p, hsa-miR-103a-2-5p, hsa-miR-103a-3p, hsa-miR-106a-3p, hsa-miR-106a-5p, hsa-miR-106b-5p, hsa-miR-107, hsa-miR-10a-5p, hsa-miR-10b-3p, hsa-miR-10b-5p,
hsa-miR-1178-3p, hsa-miR-1185-1-3p, hsa-miR-1185-2-3p, hsa-miR-1199-5p, hsa-miR-1207-5p, hsa-miR-122-5p, hsa-miR-1224-3p, hsa-miR-1224-5p, hsa-miR-1226-3p, hsa-miR-1226-5p, hsa-miR-1228-3p, hsa-miR-1228-5p, hsa-miR-1229-3p, hsa-miR-1229-5p, hsa-miR-1233-3p, hsa-miR-1233-5p, hsa-miR-1234-3p, hsa-miR-1236-3p, hsa-miR-1237-3p, hsa-miR-1237-5p, hsa-miR-124-3p, hsa-miR-1245a, hsa-miR-1246, hsa-miR-1247-3p, hsa-miR-1249-5p,
hsa-miR-1250-3p, hsa-miR-1251-3p, hsa-miR-1253, hsa-miR-1255a, hsa-miR-1255b-5p, hsa-miR-125a-3p, hsa-miR-125a-5p, hsa-miR-125b-2-3p, hsa-miR-1260a, hsa-miR-1260b, hsa-miR-1265, hsa-miR-1267, hsa-miR-1271-3p, hsa-miR-1273h-5p, hsa-miR-1275, hsa-miR-1277-5p, hsa-miR-128-3p, hsa-miR-1283, hsa-miR-1284, hsa-miR-1286, hsa-miR-1288-5p, hsa-miR-129-1-3p, hsa-miR-129-2-3p, hsa-miR-129-5p, hsa-miR-1292-3p,
hsa-miR-1292-5p, hsa-miR-1293, hsa-miR-1298-5p, hsa-miR-1301-3p, hsa-miR-1302, hsa-miR-1303, hsa-miR-1304-3p, hsa-miR-1304-5p, hsa-miR-1305, hsa-miR-1306-5p, hsa-miR-1307-3p, hsa-miR-130a-3p, hsa-miR-130a-5p, hsa-miR-130b-3p, hsa-miR-130b-5p, hsa-miR-132-3p, hsa-miR-1321, hsa-miR-1323, hsa-miR-1324, hsa-miR-133a-3p, hsa-miR-134-3p, hsa-miR-1343-3p, hsa-miR-137-3p, hsa-miR-138-5p, hsa-miR-139-3p,
hsa-miR-140-3p, hsa-miR-140-5p, hsa-miR-142-3p, hsa-miR-142-5p, hsa-miR-143-5p, hsa-miR-144-3p, hsa-miR-1468-3p, hsa-miR-146a-5p, hsa-miR-1470, hsa-miR-147b-3p, hsa-miR-148a-3p, hsa-miR-148b-3p, hsa-miR-149-3p, hsa-miR-149-5p, hsa-miR-150-5p, hsa-miR-152-3p, hsa-miR-153-5p, hsa-miR-155-5p, hsa-miR-1587, hsa-miR-15a-5p, hsa-miR-15b-3p, hsa-miR-15b-5p, hsa-miR-16-1-3p, hsa-miR-16-5p, hsa-miR-17-5p,
hsa-miR-181a-2-3p, hsa-miR-181a-5p, hsa-miR-181b-5p, hsa-miR-181c-5p, hsa-miR-181d-5p, hsa-miR-1827, hsa-miR-183-5p, hsa-miR-184, hsa-miR-185-5p, hsa-miR-186-3p, hsa-miR-186-5p, hsa-miR-187-5p, hsa-miR-18a-3p, hsa-miR-18a-5p, hsa-miR-18b-5p, hsa-miR-190a-3p, hsa-miR-1910-3p, hsa-miR-1913, hsa-miR-1914-3p, hsa-miR-1914-5p, hsa-miR-1915-3p, hsa-miR-1915-5p, hsa-miR-192-3p, hsa-miR-192-5p, hsa-miR-193a-5p,
hsa-miR-193b-3p, hsa-miR-193b-5p, hsa-miR-194-3p, hsa-miR-195-5p, hsa-miR-196a-3p, hsa-miR-196a-5p, hsa-miR-196b-5p, hsa-miR-197-3p, hsa-miR-197-5p, hsa-miR-1972, hsa-miR-199a-5p, hsa-miR-19a-3p, hsa-miR-19b-3p, hsa-miR-200b-3p, hsa-miR-200c-3p, hsa-miR-200c-5p, hsa-miR-202-3p, hsa-miR-203a-3p, hsa-miR-203b-3p, hsa-miR-205-3p, hsa-miR-205-5p, hsa-miR-2053, hsa-miR-206, hsa-miR-208a-3p, hsa-miR-208b-3p,
hsa-miR-20a-5p, hsa-miR-20b-5p, hsa-miR-21-5p, hsa-miR-210-3p, hsa-miR-211-3p, hsa-miR-211-5p, hsa-miR-2110, hsa-miR-2113, hsa-miR-2115-3p, hsa-miR-2116-5p, hsa-miR-212-3p, hsa-miR-212-5p, hsa-miR-214-3p, hsa-miR-214-5p, hsa-miR-215-3p, hsa-miR-215-5p, hsa-miR-216a-3p, hsa-miR-216a-5p, hsa-miR-216b-5p, hsa-miR-218-1-3p, hsa-miR-218-5p, hsa-miR-219a-2-3p, hsa-miR-219b-3p, hsa-miR-22-5p, hsa-miR-221-3p,
hsa-miR-222-3p, hsa-miR-222-5p, hsa-miR-223-5p, hsa-miR-2276-3p, hsa-miR-2276-5p, hsa-miR-2277-3p, hsa-miR-2392, hsa-miR-23a-3p, hsa-miR-23a-5p, hsa-miR-23b-3p, hsa-miR-23b-5p, hsa-miR-23c, hsa-miR-24-3p, hsa-miR-2467-3p, hsa-miR-25-3p, hsa-miR-25-5p, hsa-miR-2681-5p, hsa-miR-2682-3p, hsa-miR-26a-1-3p, hsa-miR-26a-5p, hsa-miR-26b-3p, hsa-miR-26b-5p, hsa-miR-27a-3p, hsa-miR-27b-3p, hsa-miR-28-5p,
hsa-miR-2861, hsa-miR-2909, hsa-miR-297, hsa-miR-298, hsa-miR-299-5p, hsa-miR-29b-3p, hsa-miR-300, hsa-miR-301a-3p, hsa-miR-301b-3p, hsa-miR-302a-3p, hsa-miR-302b-3p, hsa-miR-302c-3p, hsa-miR-302d-3p, hsa-miR-302e, hsa-miR-302f, hsa-miR-3065-3p, hsa-miR-3065-5p, hsa-miR-30a-3p, hsa-miR-30a-5p, hsa-miR-30b-3p, hsa-miR-30b-5p, hsa-miR-30c-2-3p, hsa-miR-30c-5p, hsa-miR-30d-3p, hsa-miR-30d-5p,
hsa-miR-30e-3p, hsa-miR-30e-5p, hsa-miR-31-5p, hsa-miR-3116, hsa-miR-3119, hsa-miR-3120-5p, hsa-miR-3121-3p, hsa-miR-3122, hsa-miR-3123, hsa-miR-3124-3p, hsa-miR-3125, hsa-miR-3126-3p, hsa-miR-3126-5p, hsa-miR-3127-5p, hsa-miR-3128, hsa-miR-3129-3p, hsa-miR-3130-5p, hsa-miR-3132, hsa-miR-3133, hsa-miR-3135a, hsa-miR-3135b, hsa-miR-3145-3p, hsa-miR-3147, hsa-miR-3148, hsa-miR-3149,
hsa-miR-3150a-3p, hsa-miR-3150b-3p, hsa-miR-3151-5p, hsa-miR-3152-3p, hsa-miR-3152-5p, hsa-miR-3153, hsa-miR-3155a, hsa-miR-3155b, hsa-miR-3156-3p, hsa-miR-3157-5p, hsa-miR-3160-3p, hsa-miR-3163, hsa-miR-3165, hsa-miR-3170, hsa-miR-3171, hsa-miR-3175, hsa-miR-3176, hsa-miR-3177-3p, hsa-miR-3177-5p, hsa-miR-3180-5p, hsa-miR-3182, hsa-miR-3184-3p, hsa-miR-3184-5p, hsa-miR-3187-3p, hsa-miR-3188,
hsa-miR-3189-5p, hsa-miR-3190-5p, hsa-miR-3191-3p, hsa-miR-3191-5p, hsa-miR-3192-5p, hsa-miR-3194-3p, hsa-miR-3194-5p, hsa-miR-32-5p, hsa-miR-3200-5p, hsa-miR-320a-3p, hsa-miR-320b, hsa-miR-320c, hsa-miR-320d, hsa-miR-320e, hsa-miR-324-3p, hsa-miR-324-5p, hsa-miR-326, hsa-miR-328-5p, hsa-miR-329-3p, hsa-miR-329-5p, hsa-miR-330-3p, hsa-miR-330-5p, hsa-miR-331-3p, hsa-miR-335-3p, hsa-miR-335-5p,
hsa-miR-338-5p, hsa-miR-339-5p, hsa-miR-33a-5p, hsa-miR-33b-3p, hsa-miR-33b-5p, hsa-miR-340-3p, hsa-miR-340-5p, hsa-miR-342-3p, hsa-miR-342-5p, hsa-miR-346, hsa-miR-34a-5p, hsa-miR-34b-3p, hsa-miR-34c-5p, hsa-miR-3529-5p, hsa-miR-3605-5p, hsa-miR-3606-3p, hsa-miR-3606-5p, hsa-miR-3609, hsa-miR-361-5p, hsa-miR-3612, hsa-miR-3613-3p, hsa-miR-3614-3p, hsa-miR-3614-5p, hsa-miR-3616-5p, hsa-miR-3617-5p,
hsa-miR-3619-3p, hsa-miR-3619-5p, hsa-miR-362-3p, hsa-miR-362-5p, hsa-miR-3620-5p, hsa-miR-3622a-5p, hsa-miR-3622b-5p, hsa-miR-363-3p, hsa-miR-363-5p, hsa-miR-3646, hsa-miR-3652, hsa-miR-3657, hsa-miR-3658, hsa-miR-3659, hsa-miR-365a-3p, hsa-miR-365b-3p, hsa-miR-3662, hsa-miR-3663-5p, hsa-miR-3665, hsa-miR-3666, hsa-miR-3667-3p, hsa-miR-367-3p, hsa-miR-367-5p, hsa-miR-3671, hsa-miR-3672,
hsa-miR-3677-5p, hsa-miR-3678-3p, hsa-miR-3679-3p, hsa-miR-3680-3p, hsa-miR-3681-3p, hsa-miR-3688-5p, hsa-miR-3689a-3p, hsa-miR-3689b-3p, hsa-miR-3689c, hsa-miR-3689d, hsa-miR-369-3p, hsa-miR-369-5p, hsa-miR-3690, hsa-miR-370-3p, hsa-miR-3714, hsa-miR-371a-5p, hsa-miR-371b-5p, hsa-miR-372-3p, hsa-miR-372-5p, hsa-miR-373-3p, hsa-miR-373-5p, hsa-miR-374a-5p, hsa-miR-374b-5p, hsa-miR-375-3p, hsa-miR-377-3p,
hsa-miR-377-5p, hsa-miR-378a-3p, hsa-miR-378a-5p, hsa-miR-378g, hsa-miR-379-5p, hsa-miR-381-3p, hsa-miR-382-5p, hsa-miR-383-3p, hsa-miR-383-5p, hsa-miR-3907, hsa-miR-3908, hsa-miR-3912-5p, hsa-miR-3913-3p, hsa-miR-3913-5p, hsa-miR-3915, hsa-miR-3916, hsa-miR-3919, hsa-miR-3922-3p, hsa-miR-3926, hsa-miR-3928-3p, hsa-miR-3929, hsa-miR-3934-5p, hsa-miR-3935, hsa-miR-3937, hsa-miR-3941,
hsa-miR-3942-3p, hsa-miR-3942-5p, hsa-miR-3944-5p, hsa-miR-3974, hsa-miR-3977, hsa-miR-410-3p, hsa-miR-411-5p, hsa-miR-412-3p, hsa-miR-423-3p, hsa-miR-423-5p, hsa-miR-424-5p, hsa-miR-425-5p, hsa-miR-4251, hsa-miR-4252, hsa-miR-4254, hsa-miR-4257, hsa-miR-4259, hsa-miR-4260, hsa-miR-4262, hsa-miR-4264, hsa-miR-4265, hsa-miR-4266, hsa-miR-4269, hsa-miR-4270, hsa-miR-4271,
hsa-miR-4276, hsa-miR-4278, hsa-miR-4279, hsa-miR-4281, hsa-miR-4282, hsa-miR-4283, hsa-miR-4284, hsa-miR-4286, hsa-miR-4287, hsa-miR-429, hsa-miR-4290, hsa-miR-4291, hsa-miR-4292, hsa-miR-4294, hsa-miR-4295, hsa-miR-4296, hsa-miR-4298, hsa-miR-4301, hsa-miR-4302, hsa-miR-4303, hsa-miR-4305, hsa-miR-4306, hsa-miR-4308, hsa-miR-431-5p, hsa-miR-4310,
hsa-miR-4312, hsa-miR-4317, hsa-miR-4318, hsa-miR-432-5p, hsa-miR-4322, hsa-miR-4328, hsa-miR-4329, hsa-miR-4330, hsa-miR-4421, hsa-miR-4425, hsa-miR-4427, hsa-miR-4428, hsa-miR-4429, hsa-miR-4430, hsa-miR-4432, hsa-miR-4433a-3p, hsa-miR-4433a-5p, hsa-miR-4433b-5p, hsa-miR-4435, hsa-miR-4436a, hsa-miR-4436b-5p, hsa-miR-4437, hsa-miR-4438, hsa-miR-4441, hsa-miR-4442,
hsa-miR-4443, hsa-miR-4446-5p, hsa-miR-4447, hsa-miR-4448, hsa-miR-4449, hsa-miR-4451, hsa-miR-4457, hsa-miR-4458, hsa-miR-4462, hsa-miR-4464, hsa-miR-4468, hsa-miR-4469, hsa-miR-4470, hsa-miR-4471, hsa-miR-4472, hsa-miR-4474-3p, hsa-miR-4475, hsa-miR-4476, hsa-miR-4477a, hsa-miR-4477b, hsa-miR-4478, hsa-miR-448, hsa-miR-4481, hsa-miR-4482-5p, hsa-miR-4483,
hsa-miR-4486, hsa-miR-4487, hsa-miR-4488, hsa-miR-4490, hsa-miR-4492, hsa-miR-4494, hsa-miR-4495, hsa-miR-4496, hsa-miR-4498, hsa-miR-4499, hsa-miR-449a, hsa-miR-449b-3p, hsa-miR-449b-5p, hsa-miR-4500, hsa-miR-4505, hsa-miR-450a-1-3p, hsa-miR-450a-2-3p, hsa-miR-450b-5p, hsa-miR-4510, hsa-miR-4513, hsa-miR-4514, hsa-miR-451b, hsa-miR-4524a-3p, hsa-miR-4524a-5p, hsa-miR-4524b-3p,
hsa-miR-4524b-5p, hsa-miR-4529-5p, hsa-miR-4535, hsa-miR-4536-5p, hsa-miR-4537, hsa-miR-4539, hsa-miR-454-3p, hsa-miR-455-3p, hsa-miR-455-5p, hsa-miR-4638-5p, hsa-miR-4640-3p, hsa-miR-4640-5p, hsa-miR-4643, hsa-miR-4644, hsa-miR-4645-5p, hsa-miR-4648, hsa-miR-4649-3p, hsa-miR-4650-3p, hsa-miR-4652-3p, hsa-miR-4654, hsa-miR-4656, hsa-miR-4659a-3p, hsa-miR-4659b-3p, hsa-miR-4661-3p, hsa-miR-4662a-3p,
hsa-miR-4663, hsa-miR-4664-5p, hsa-miR-4665-3p, hsa-miR-4665-5p, hsa-miR-4666a-3p, hsa-miR-4666a-5p, hsa-miR-4666b, hsa-miR-4667-3p, hsa-miR-4667-5p, hsa-miR-4668-3p, hsa-miR-4668-5p, hsa-miR-4670-3p, hsa-miR-4671-3p, hsa-miR-4673, hsa-miR-4674, hsa-miR-4675, hsa-miR-4677-3p, hsa-miR-4677-5p, hsa-miR-4680-5p, hsa-miR-4681, hsa-miR-4684-3p, hsa-miR-4685-3p, hsa-miR-4685-5p, hsa-miR-4688, hsa-miR-4689,
hsa-miR-4691-3p, hsa-miR-4691-5p, hsa-miR-4692, hsa-miR-4693-3p, hsa-miR-4695-3p, hsa-miR-4695-5p, hsa-miR-4696, hsa-miR-4697-5p, hsa-miR-4700-5p, hsa-miR-4701-5p, hsa-miR-4703-5p, hsa-miR-4706, hsa-miR-4707-5p, hsa-miR-4708-3p, hsa-miR-4709-5p, hsa-miR-4713-5p, hsa-miR-4714-3p, hsa-miR-4716-3p, hsa-miR-4716-5p, hsa-miR-4717-5p, hsa-miR-4719, hsa-miR-4720-5p, hsa-miR-4722-5p, hsa-miR-4723-5p, hsa-miR-4725-3p,
hsa-miR-4726-5p, hsa-miR-4727-5p, hsa-miR-4728-5p, hsa-miR-4731-5p, hsa-miR-4732-5p, hsa-miR-4733-3p, hsa-miR-4733-5p, hsa-miR-4735-3p, hsa-miR-4736, hsa-miR-4739, hsa-miR-4741, hsa-miR-4743-3p, hsa-miR-4743-5p, hsa-miR-4745-5p, hsa-miR-4747-5p, hsa-miR-4748, hsa-miR-4749-5p, hsa-miR-4753-3p, hsa-miR-4753-5p, hsa-miR-4755-3p, hsa-miR-4755-5p, hsa-miR-4756-5p, hsa-miR-4758-3p, hsa-miR-4763-3p, hsa-miR-4766-3p,
hsa-miR-4768-3p, hsa-miR-4769-3p, hsa-miR-4769-5p, hsa-miR-4771, hsa-miR-4772-3p, hsa-miR-4774-5p, hsa-miR-4775, hsa-miR-4776-3p, hsa-miR-4776-5p, hsa-miR-4777-3p, hsa-miR-4778-3p, hsa-miR-4779, hsa-miR-4781-3p, hsa-miR-4781-5p, hsa-miR-4784, hsa-miR-4786-3p, hsa-miR-4786-5p, hsa-miR-4789-3p, hsa-miR-4789-5p, hsa-miR-4793-3p, hsa-miR-4795-5p, hsa-miR-4796-3p, hsa-miR-4797-3p, hsa-miR-4797-5p, hsa-miR-4799-3p,
hsa-miR-4803, hsa-miR-483-3p, hsa-miR-483-5p, hsa-miR-484, hsa-miR-485-5p, hsa-miR-486-3p, hsa-miR-490-3p, hsa-miR-491-5p, hsa-miR-493-3p, hsa-miR-495-3p, hsa-miR-495-5p, hsa-miR-497-5p, hsa-miR-498-5p, hsa-miR-499a-5p, hsa-miR-499b-5p, hsa-miR-5000-3p, hsa-miR-5001-5p, hsa-miR-5004-3p, hsa-miR-5006-3p, hsa-miR-5007-5p, hsa-miR-5008-3p, hsa-miR-5009-5p, hsa-miR-500a-3p, hsa-miR-500a-5p, hsa-miR-500b-3p,
hsa-miR-500b-5p, hsa-miR-501-3p, hsa-miR-501-5p, hsa-miR-5011-3p, hsa-miR-5011-5p, hsa-miR-502-3p, hsa-miR-502-5p, hsa-miR-503-5p, hsa-miR-504-3p, hsa-miR-5047, hsa-miR-505-5p, hsa-miR-506-5p, hsa-miR-507, hsa-miR-508-5p, hsa-miR-5087, hsa-miR-5091, hsa-miR-5092, hsa-miR-5094, hsa-miR-511-3p, hsa-miR-511-5p, hsa-miR-513a-3p, hsa-miR-513b-5p, hsa-miR-513c-3p, hsa-miR-515-3p, hsa-miR-5187-3p,
hsa-miR-5189-3p, hsa-miR-518a-5p, hsa-miR-518c-5p, hsa-miR-5190, hsa-miR-5193, hsa-miR-5194, hsa-miR-5196-5p, hsa-miR-5197-3p, hsa-miR-519a-3p, hsa-miR-519b-3p, hsa-miR-519c-3p, hsa-miR-519d-3p, hsa-miR-519d-5p, hsa-miR-519e-3p, hsa-miR-520a-3p, hsa-miR-520a-5p, hsa-miR-520b-3p, hsa-miR-520c-3p, hsa-miR-520d-3p, hsa-miR-520d-5p, hsa-miR-520e-3p, hsa-miR-520f-3p, hsa-miR-520g-3p, hsa-miR-520h, hsa-miR-524-5p,
hsa-miR-525-5p, hsa-miR-526b-3p, hsa-miR-527, hsa-miR-532-3p, hsa-miR-532-5p, hsa-miR-539-5p, hsa-miR-541-3p, hsa-miR-544a, hsa-miR-545-3p, hsa-miR-545-5p, hsa-miR-548a-3p, hsa-miR-548a-5p, hsa-miR-548ab, hsa-miR-548ac, hsa-miR-548ad-5p, hsa-miR-548ae-5p, hsa-miR-548ah-5p, hsa-miR-548aj-5p, hsa-miR-548ak, hsa-miR-548am-5p, hsa-miR-548ao-5p, hsa-miR-548ap-5p, hsa-miR-548aq-5p, hsa-miR-548ar-3p, hsa-miR-548ar-5p,
hsa-miR-548as-5p, hsa-miR-548au-3p, hsa-miR-548au-5p, hsa-miR-548av-5p, hsa-miR-548aw, hsa-miR-548ax, hsa-miR-548ay-5p, hsa-miR-548az-3p, hsa-miR-548az-5p, hsa-miR-548b-3p, hsa-miR-548b-5p, hsa-miR-548bb-3p, hsa-miR-548bb-5p, hsa-miR-548c-3p, hsa-miR-548c-5p, hsa-miR-548d-3p, hsa-miR-548d-5p, hsa-miR-548e-3p, hsa-miR-548f-3p, hsa-miR-548f-5p, hsa-miR-548g-3p, hsa-miR-548g-5p, hsa-miR-548h-3p, hsa-miR-548h-5p, hsa-miR-548i,
hsa-miR-548j-5p, hsa-miR-548k, hsa-miR-548l, hsa-miR-548n, hsa-miR-548o-3p, hsa-miR-548o-5p, hsa-miR-548p, hsa-miR-548s, hsa-miR-548t-5p, hsa-miR-548v, hsa-miR-548w, hsa-miR-548x-5p, hsa-miR-548y, hsa-miR-548z, hsa-miR-550a-3-5p, hsa-miR-550a-3p, hsa-miR-550a-5p, hsa-miR-550b-2-5p, hsa-miR-552-3p, hsa-miR-555, hsa-miR-557, hsa-miR-5572, hsa-miR-558, hsa-miR-5582-3p, hsa-miR-5582-5p,
hsa-miR-5583-3p, hsa-miR-5583-5p, hsa-miR-5584-5p, hsa-miR-5585-3p, hsa-miR-5585-5p, hsa-miR-5586-3p, hsa-miR-5587-3p, hsa-miR-5588-5p, hsa-miR-5589-5p, hsa-miR-559, hsa-miR-5590-3p, hsa-miR-564, hsa-miR-5688, hsa-miR-569, hsa-miR-5690, hsa-miR-5691, hsa-miR-5692a, hsa-miR-5692b, hsa-miR-5692c, hsa-miR-5693, hsa-miR-5694, hsa-miR-5698, hsa-miR-5699-3p, hsa-miR-5699-5p, hsa-miR-5700,
hsa-miR-5702, hsa-miR-571, hsa-miR-573, hsa-miR-578, hsa-miR-5787, hsa-miR-580-3p, hsa-miR-580-5p, hsa-miR-582-5p, hsa-miR-583, hsa-miR-584-3p, hsa-miR-586, hsa-miR-588, hsa-miR-589-3p, hsa-miR-593-3p, hsa-miR-595, hsa-miR-597-3p, hsa-miR-603, hsa-miR-605-3p, hsa-miR-605-5p, hsa-miR-6069, hsa-miR-607, hsa-miR-6074, hsa-miR-6076, hsa-miR-6077, hsa-miR-6083,
hsa-miR-6085, hsa-miR-6086, hsa-miR-6089, hsa-miR-6127, hsa-miR-6129, hsa-miR-6130, hsa-miR-6131, hsa-miR-6133, hsa-miR-6134, hsa-miR-615-3p, hsa-miR-615-5p, hsa-miR-616-5p, hsa-miR-6165, hsa-miR-619-5p, hsa-miR-623, hsa-miR-624-3p, hsa-miR-629-3p, hsa-miR-634, hsa-miR-636, hsa-miR-637, hsa-miR-640, hsa-miR-641, hsa-miR-642a-5p, hsa-miR-645, hsa-miR-646,
hsa-miR-647, hsa-miR-6499-3p, hsa-miR-650, hsa-miR-6500-3p, hsa-miR-6501-3p, hsa-miR-6504-3p, hsa-miR-6505-3p, hsa-miR-6506-3p, hsa-miR-6507-5p, hsa-miR-6508-3p, hsa-miR-6509-3p, hsa-miR-651-3p, hsa-miR-6510-5p, hsa-miR-6511a-5p, hsa-miR-6511b-5p, hsa-miR-6512-3p, hsa-miR-6512-5p, hsa-miR-6513-3p, hsa-miR-6513-5p, hsa-miR-6514-3p, hsa-miR-6516-3p, hsa-miR-6516-5p, hsa-miR-653-3p, hsa-miR-654-5p, hsa-miR-657,
hsa-miR-658, hsa-miR-660-3p, hsa-miR-661, hsa-miR-663a, hsa-miR-663b, hsa-miR-665, hsa-miR-670-3p, hsa-miR-670-5p, hsa-miR-671-3p, hsa-miR-671-5p, hsa-miR-6715b-3p, hsa-miR-6715b-5p, hsa-miR-6716-5p, hsa-miR-6720-5p, hsa-miR-6721-5p, hsa-miR-6728-3p, hsa-miR-6731-5p, hsa-miR-6733-3p, hsa-miR-6733-5p, hsa-miR-6734-3p, hsa-miR-6734-5p, hsa-miR-6736-3p, hsa-miR-6737-3p, hsa-miR-6737-5p, hsa-miR-6738-5p,
hsa-miR-6739-5p, hsa-miR-6740-5p, hsa-miR-6741-3p, hsa-miR-6741-5p, hsa-miR-6742-3p, hsa-miR-6742-5p, hsa-miR-6743-5p, hsa-miR-6745, hsa-miR-6746-5p, hsa-miR-6748-5p, hsa-miR-6749-3p, hsa-miR-675-3p, hsa-miR-6751-3p, hsa-miR-6751-5p, hsa-miR-6752-3p, hsa-miR-6753-5p, hsa-miR-6754-3p, hsa-miR-6754-5p, hsa-miR-6755-5p, hsa-miR-6756-5p, hsa-miR-676-5p, hsa-miR-6761-5p, hsa-miR-6763-3p, hsa-miR-6763-5p, hsa-miR-6764-3p,
hsa-miR-6764-5p, hsa-miR-6765-3p, hsa-miR-6766-5p, hsa-miR-6768-3p, hsa-miR-6769a-5p, hsa-miR-6769b-5p, hsa-miR-6770-5p, hsa-miR-6771-3p, hsa-miR-6771-5p, hsa-miR-6773-3p, hsa-miR-6776-5p, hsa-miR-6777-3p, hsa-miR-6777-5p, hsa-miR-6778-3p, hsa-miR-6778-5p, hsa-miR-6779-5p, hsa-miR-6780a-5p, hsa-miR-6780b-3p, hsa-miR-6780b-5p, hsa-miR-6781-3p, hsa-miR-6781-5p, hsa-miR-6782-5p, hsa-miR-6783-3p, hsa-miR-6783-5p, hsa-miR-6785-5p,
hsa-miR-6787-3p, hsa-miR-6788-3p, hsa-miR-6789-5p, hsa-miR-6790-3p, hsa-miR-6791-5p, hsa-miR-6792-3p, hsa-miR-6793-3p, hsa-miR-6794-5p, hsa-miR-6795-5p, hsa-miR-6796-5p, hsa-miR-6797-3p, hsa-miR-6797-5p, hsa-miR-6798-5p, hsa-miR-6799-5p, hsa-miR-6800-3p, hsa-miR-6801-3p, hsa-miR-6803-5p, hsa-miR-6804-3p, hsa-miR-6805-3p, hsa-miR-6805-5p, hsa-miR-6807-5p, hsa-miR-6808-5p, hsa-miR-6810-3p, hsa-miR-6810-5p, hsa-miR-6811-3p,
hsa-miR-6811-5p, hsa-miR-6812-5p, hsa-miR-6813-5p, hsa-miR-6814-5p, hsa-miR-6817-3p, hsa-miR-6817-5p, hsa-miR-6818-3p, hsa-miR-6819-3p, hsa-miR-6819-5p, hsa-miR-6821-3p, hsa-miR-6822-3p, hsa-miR-6823-5p, hsa-miR-6824-3p, hsa-miR-6824-5p, hsa-miR-6825-5p, hsa-miR-6827-3p, hsa-miR-6829-5p, hsa-miR-6832-3p, hsa-miR-6832-5p, hsa-miR-6834-3p, hsa-miR-6834-5p, hsa-miR-6836-3p, hsa-miR-6837-3p, hsa-miR-6837-5p, hsa-miR-6838-5p,
hsa-miR-6840-3p, hsa-miR-6841-3p, hsa-miR-6842-3p, hsa-miR-6843-3p, hsa-miR-6844, hsa-miR-6845-3p, hsa-miR-6846-3p, hsa-miR-6846-5p, hsa-miR-6847-3p, hsa-miR-6848-3p, hsa-miR-6848-5p, hsa-miR-6849-3p, hsa-miR-6851-5p, hsa-miR-6852-5p, hsa-miR-6853-5p, hsa-miR-6854-5p, hsa-miR-6855-3p, hsa-miR-6855-5p, hsa-miR-6857-5p, hsa-miR-6858-5p, hsa-miR-6859-5p, hsa-miR-6864-3p, hsa-miR-6867-3p, hsa-miR-6867-5p, hsa-miR-6868-5p,
hsa-miR-6869-5p, hsa-miR-6870-3p, hsa-miR-6870-5p, hsa-miR-6872-3p, hsa-miR-6873-3p, hsa-miR-6875-3p, hsa-miR-6875-5p, hsa-miR-6876-5p, hsa-miR-6877-3p, hsa-miR-6877-5p, hsa-miR-6878-5p, hsa-miR-6879-3p, hsa-miR-6880-5p, hsa-miR-6881-3p, hsa-miR-6881-5p, hsa-miR-6883-5p, hsa-miR-6884-5p, hsa-miR-6885-5p, hsa-miR-6886-3p, hsa-miR-6887-3p, hsa-miR-6887-5p, hsa-miR-6888-3p, hsa-miR-6889-3p, hsa-miR-6889-5p, hsa-miR-6890-3p,
hsa-miR-6892-3p, hsa-miR-6892-5p, hsa-miR-6893-3p, hsa-miR-6893-5p, hsa-miR-6894-5p, hsa-miR-6895-3p, hsa-miR-6895-5p, hsa-miR-7-1-3p, hsa-miR-7-2-3p, hsa-miR-7-5p, hsa-miR-7106-5p, hsa-miR-7107-5p, hsa-miR-7108-5p, hsa-miR-7109-5p, hsa-miR-711, hsa-miR-7110-3p, hsa-miR-7111-5p, hsa-miR-7112-5p, hsa-miR-7113-3p, hsa-miR-7113-5p, hsa-miR-7150, hsa-miR-7151-3p, hsa-miR-7151-5p, hsa-miR-7154-3p, hsa-miR-7155-5p,
hsa-miR-7156-3p, hsa-miR-7157-3p, hsa-miR-7157-5p, hsa-miR-7159-5p, hsa-miR-7160-5p, hsa-miR-7162-3p, hsa-miR-744-5p, hsa-miR-760, hsa-miR-761, hsa-miR-762, hsa-miR-764, hsa-miR-765, hsa-miR-766-3p, hsa-miR-766-5p, hsa-miR-769-3p, hsa-miR-769-5p, hsa-miR-7703, hsa-miR-7704, hsa-miR-7705, hsa-miR-7843-3p, hsa-miR-7845-5p, hsa-miR-7847-3p, hsa-miR-7848-3p, hsa-miR-7849-3p, hsa-miR-7851-3p,
hsa-miR-7852-3p, hsa-miR-7855-5p, hsa-miR-7856-5p, hsa-miR-7977, hsa-miR-802, hsa-miR-8053, hsa-miR-8054, hsa-miR-8055, hsa-miR-8057, hsa-miR-8058, hsa-miR-8059, hsa-miR-8060, hsa-miR-8062, hsa-miR-8063, hsa-miR-8064, hsa-miR-8066, hsa-miR-8068, hsa-miR-8077, hsa-miR-8079, hsa-miR-8084, hsa-miR-8085, hsa-miR-8087, hsa-miR-8089, hsa-miR-8485, hsa-miR-873-5p,
hsa-miR-875-5p, hsa-miR-877-3p, hsa-miR-877-5p, hsa-miR-887-5p, hsa-miR-890, hsa-miR-891a-3p, hsa-miR-892c-5p, hsa-miR-9-5p, hsa-miR-921, hsa-miR-922, hsa-miR-924, hsa-miR-92a-2-5p, hsa-miR-92a-3p, hsa-miR-92b-3p, hsa-miR-92b-5p, hsa-miR-93-3p, hsa-miR-93-5p, hsa-miR-938, hsa-miR-939-3p, hsa-miR-940, hsa-miR-942-5p, hsa-miR-95-5p, hsa-miR-96-5p, hsa-miR-98-3p, hsa-miR-98-5p,
hsa-miR-99a-5p

microRNA set: lipid metabolic process (GO:0006629)
